Organism: Caenorhabditis elegans
Source: Gene Ontology annotations
Aspect: molecular function
Evidence codes: IBA biological aspect of ancestor

Genes annotated directly (1):
- slo-1: enables, IBA

GO term: large conductance calcium-activated potassium channel activity
Enables the transmembrane transfer of potassium by a channel with a unit conductance of 100 to 220 picoSiemens that opens in response to stimulus by concerted actions of internal calcium ions and membrane potential. Large conductance calcium-activated potassium channels are less sensitive to calcium than are small or intermediate conductance calcium-activated potassium channels. Transport by a channel involves catalysis of facilitated diffusion of a solute (by an energy-independent process) involving passage through a transmembrane aqueous pore or channel, without evidence for a carrier-mediated mechanism.
Identifier: GO:0060072
Synonyms: BK calcium-activated potassium channel activity; BK KCa channel activity; large conductance KCa channel activity
Parent terms: is a calcium-activated potassium channel activity
